ZNF470 (zinc finger protein 470)
Homo sapiens, ChEA3 tissue library, innate immunity

Content: genes co-expressed with the factor in samples of this tissue

Co-expressed genes (300):
LARGE1, XKR4, MPPED2, HUNK, ZFP14, ATP8A2, TTLL7, FAM169A, UBA5, ZNF292, SCRN3, FER, GABRG3, ATRX, ZFP30, AS3MT, SCAI, WDR27, ZNF385D, SCUBE2, CNTNAP3B, ARHGEF9, ABCA8, PYGO1, GPRASP3,
GJC1, PCDHA4, SYTL2, IFT81, SUN1, APPBP2, SLC35E2A, ARL10, RFTN2, ST8SIA1, FUT9, TUNAR, CDH20, PCNX4, PSIP1, CACNG8, TSPAN6, CDH8, DENND5B, CFAP263, TMEM106B, SYT16, ZNF260, IFT38, RPGRIP1L,
FRRS1L, RIMS1, GLI3, ZNF445, AP3B2, MAP3K9, KLHL7, KATNAL1, ABI2, MACROD2, PLEKHG1, NEGR1, CEP97, TLCD5, CNKSR2, FAT3, SLC30A9, AKAP9, SCN1A, CLASP1, ARMCX4, DOCK7, PLCE1, DISP2, LRRC49,
CHD7, CCDC102B, ZC3H13, MAGI2, ST6GAL2, DYNC1LI2, ZKSCAN1, CASC3, MARK1, ZNF678, PDS5B, ZFHX4, ARK2C, KALRN, ROBO2, PCYT1B, PPP2R2B, KIAA1549, FZD3, BOD1L1, SMARCC2, RP11-382A20.3, DNAJC18, ATCAY, ZNF606,
NFIB, ARPP21, WNK3, RCN2, ZNF558, SULT1C4, EPB41L5, NSD3, KIF3A, MYT1L, DDX6, CADPS, KIF27, ADGRL3, SCD5, USP54, PREX2, CNTNAP2, NOVA1, IDS, AMER2, KCNN3, NCKAP1, MCF2L, GABRB3,
SANBR, PARD3B, PNMA2, ASAP3, MYEF2, PLCXD3, GPC2, DBN1, CEP290, RUFY3, LSM14A, TTC3, ZNF605, DLGAP1, LRRC4C, SLC7A14, CLCC1, CFAP300, SLC12A2, ZNF532, TCEA1P2, NKAPD1, MYH10, GPR173, ENOX1,
DZIP1, ZNF286A, SCRN1, ZC3H6, ZNF677, SCHIP1, SOX11, SPATA6, LRRC37BP1, FNBP1L, SPTBN1, SPIN1, LMX1B, KAT6B, HACE1, PPIL6, SCN3B, SOX4, MAPK10, SEPTIN7, IFT172, NTRK3, MTX3, FGF11, DAG1,
TP53BP1, PPP1R9A, ZEB1, ELAVL2, SYNE2, ENAH, MAP1B, DZIP3, ANK2, SRGAP3, ZNF770, RP3-403A15.5, MAST1, PGAP1, RSF1, IRS1, DACH1, MAP2, CXADR, GRIA3, TCAF1, FAM171B, PEG3, TJP1, AFDN,
TANC1, ASXL3, RFX3, DENND2A, TMEM178B, NCOA6, CHGB, C12orf76, GABRA2, KIF5C, CECR2, GPM6B, YES1, FAXC, FOXK1, GRIA4, HLTF, MORN4, MPDZ, ADGRB3, AUTS2, SHANK2, DLG3, MSI2, TSPAN5,
MAGI1, DLG5, ARFGEF3, PDE1C, MLF1, WDR17, SEMA6A, NUDCD2, SRP9, NALF1, DLG2, NMNAT2, GRIN2B, PCDHB10, CEP89, NBEA, MBOAT2, NOS1AP, PFN2, MAP9, TRIM2, PTPN13, UBE3A, BICD1, DDHD2,
BCL11B, PAK3, RUNX1T1, PCMTD2, PCDH7, HMGN1, GSK3B, TENM3, MAP6, KMT2A, SGCB, RSBN1, DCLK1, CHL1, CLVS2, COL19A1, CELF5, ZNF608, ZNF512, ZNF711, DPP10, NR2F2, STOX2, GARNL3, MAGI3,
CHRNA7, CSRNP3, CRB1, ALDH7A1, PCDHB14, ROBO1, SCN3A, CDH2, NOVA2, PCDHB2, KLHDC2, NEO1, ADGRL2, PTPN21, NXPE3, SLC4A8, CSMD2, NF1, LSAMP, SPAST, SLC35F1, GNG4, CTNND2, EFCAB7, KIF5A
